# spermine transmembrane transport

Organism: Mus musculus
Source: Gene Ontology annotations
Aspect: biological process
Evidence codes: IEA electronic annotation; ISO sequence orthology; ISS sequence or structural similarity

The process in which spermine is transported across a membrane.

Genes annotated directly (2):
- Atp13a2 (ATPase type 13A2): involved in, ISS; IEA; ISO
- Slc45a4 (solute carrier family 45, member 4): involved in, IEA

Identifier: GO:1903710
Parent terms: is a spermine transport; is a polyamine transmembrane transport
